Organism: Rattus norvegicus
Source: Rat Genome Database disease ontology annotations
Evidence codes: IEP expression pattern; ISO sequence orthology

Genes annotated directly (13):
- Parn (poly(A)-specific ribonuclease): ISO from ClinVar PMID:17576681
- Slc26a9 (solute carrier family 26 member 9): ISO from CTD PMID:22466613
- Hfe (homeostatic iron regulator): ISO PMID:30291871
- Il10 (interleukin 10): IEP PMID:19377777
- Ifih1 (interferon induced with helicase C domain 1): ISO from ClinVar PMID:25620204
- Efemp1 (EGF-like fibulin extracellular matrix protein 1): ISO from ClinVar PMID:28492532
- Kcnd1 (potassium voltage-gated channel subfamily D member 1): ISO from ClinVar PMID:25741868
- Slc26a3 (solute carrier family 26 member 3): ISO from ClinVar PMID:21394828
- Ptgs2 (prostaglandin-endoperoxide synthase 2): IEP PMID:21051526
- Slc9a3 (solute carrier family 9 member A3): ISO from CTD PMID:22466613
- Mir21 (microRNA 21): ISO PMID:23826144
- Actg2 (actin gamma 2, smooth muscle): ISO from ClinVar PMID:22960657
- Slc6a14 (solute carrier family 6 member 14): ISO from CTD PMID:22466613

Further genes annotated to more specific terms (152):
Actg1, Adrb1, Adrb2, Adrb3, Aff4, Ager, Akp3, Aldh1a2, Amer1, Bglap, C1qb, C5, Ccl11, Ccl17, Ccl2, Ccl4, Ccr3, Cd14, Cd40lg, Cftr, Cftr<em1Ang>, Cftr<em1Sage>, Cftr<em2Ang>, Chd7, Chd8,
Chit1, Chrm3, Clca1, Clcn2, Clmp, Cpa1, Csf3r, Ctss, Cxcl1, Cxcl3, Cxcl9, Cxcr3, Cyp1a1, Dctn4, Defb4, Defb5, Edn1, Eng, Erbb3, Fas, Faslg, Fcgr2a, Fgfr2, Flna, Foxred1,
Gata6, Gc, Gclc, Glyr1, Gstm1, Gstm3, Gstm5, Gstp1, Gstt1, Gucy2c, Havcr2, Hbb-b1, Hmox1, Hspa1a, Hspa1b, Hspd1, Igf1, Igfbp3, Il13, Il17a, Il18, Il18bp, Il1a, Il1b, Il1rn,
Il6, Il9, Il9r, Ins2, Irf1, Kat6a, Kcna1, Kcnt1, Kdm5c, Kit, L1cam, Lep, Lmod1, Lta, Mbd5, Mbl2, Med12, Mif, Mir155, Mir222, Mmp9, Mocs2, Mpo, Muc1, Muc2,
Muc5ac, Muc5b, Muc6, Mycn, Myh11, Myl9, Mylk, Ncaph2, Ndufs1, Nos1, Nos2, Nos3, Nup35, Pigq, Pik3cg, Plekhg6, Plg, Polg, Ppara, Prss1, Pten, Ptgdr2, Ptx3, Rad21, Rb1,
Rrm2b, RT1-M3-1, Scnn1a, Scnn1b, Scnn1g, Serpina1, Serpina3n, Sftpa1, Sftpb, Sftpc, Sftpd, Sgo1, Slc25a46, Spry2, Tfap2b, Tgfb1, Timp1, Tlr4, Tlr5, Tlr9, Tlx2, Tnf, Tnfrsf1a, Tsc2, Tubb3,
Tymp, Ugp2

Disease: intestinal obstruction
Any impairment, arrest, or reversal of the normal flow of INTESTINAL CONTENTS toward the ANAL CANAL.
Identifier: DOID:8437
Synonyms: intestinal obstructions
Parent terms: is a intestinal disease
Child terms with annotated genes: cystic fibrosis (111); duodenal obstruction (8); ileus (37); intestinal volvulus (7); intussusception (3); Microcolon (2)
